Organism: Homo sapiens
Source: Enrichr library HMDB Metabolites
Set type: enzymes and proteins linked to a metabolite
Resource: http://www.hmdb.ca/downloads

Genes (11):
- B3GALT4 (beta-1,3-galactosyltransferase 4)
- GLB1 (galactosidase beta 1)
- LCT (lactase)
- NEU1 (neuraminidase 1)
- NEU2 (neuraminidase 2)
- NEU3 (neuraminidase 3)
- NEU4 (neuraminidase 4)
- ST3GAL1 (ST3 beta-galactoside alpha-2,3-sialyltransferase 1)
- ST3GAL4 (ST3 beta-galactoside alpha-2,3-sialyltransferase 4)
- ST3GAL5 (ST3 beta-galactoside alpha-2,3-sialyltransferase 5)
- ST8SIA1 (ST8 alpha-N-acetyl-neuraminide alpha-2,8-sialyltransferase 1)

Set: C67H119N3O31 (HMDB04853)
